Set: LINC01170
Species: Homo sapiens
Database: Enrichr library lncHUB lncRNA Co-Expression
Set type: genes whose expression correlates most with the named gene across public RNA-seq samples
Resource: https://amp.pharm.mssm.edu/lnchub/

Genes (100):
- APBA2 (amyloid beta precursor protein binding family A member 2)
- APC2 (APC regulator of Wnt signaling pathway 2)
- ARL3 (ARF like GTPase 3)
- ASIC1 (acid sensing ion channel subunit 1)
- ATAT1 (alpha tubulin acetyltransferase 1)
- B3GAT1 (beta-1,3-glucuronyltransferase 1)
- BCAN (brevican)
- CADM4 (cell adhesion molecule 4)
- CASTOR3P (CASTOR family member 3, pseudogene)
- CHADL (chondroadherin like)
- CMTM5 (CKLF like MARVEL transmembrane domain containing 5)
- CNP (2',3'-cyclic nucleotide 3' phosphodiesterase)
- CRB1 (crumbs cell polarity complex component 1)
- CSTPP1 (centriolar satellite-associated tubulin polyglutamylase complex regulator 1)
- CUEDC2 (CUE domain containing 2)
- DNAJC18 (DnaJ heat shock protein family (Hsp40) member C18)
- DNER (delta/notch like EGF repeat containing)
- DSCAM (DS cell adhesion molecule)
- ELAVL3 (ELAV like RNA binding protein 3)
- EPHB1 (EPH receptor B1)
- FAM181B (family with sequence similarity 181 member B)
- FAM229B (family with sequence similarity 229 member B)
- FEZ1 (fasciculation and elongation protein zeta 1)
- FSD1 (fibronectin type III and SPRY domain containing 1)
- FXYD6 (FXYD domain containing ion transport regulator 6)
- FYN (FYN proto-oncogene, Src family tyrosine kinase)
- GALNT13 (polypeptide N-acetylgalactosaminyltransferase 13)
- GDAP1L1 (ganglioside induced differentiation associated protein 1 like 1)
- GPR17 (G protein-coupled receptor 17)
- GRIA3 (glutamate ionotropic receptor AMPA type subunit 3)
- GRIK2 (glutamate ionotropic receptor kainate type subunit 2)
- GRIK4 (glutamate ionotropic receptor kainate type subunit 4)
- HES6 (hes family bHLH transcription factor 6)
- HSD11B1L (hydroxysteroid 11-beta dehydrogenase 1 like)
- KCNJ10 (potassium inwardly rectifying channel subfamily J member 10)
- KLHL32 (kelch like family member 32)
- KLRC3 (killer cell lectin like receptor C3)
- MAPK8IP1 (mitogen-activated protein kinase 8 interacting protein 1)
- MVB12B (multivesicular body subunit 12B)
- NIM1K (NIM1 serine/threonine protein kinase)
- NLGN2 (neuroligin 2)
- NLGN3 (neuroligin 3)
- NPAS3 (neuronal PAS domain protein 3)
- OLIG1 (oligodendrocyte transcription factor 1)
- OLIG2 (oligodendrocyte transcription factor 2)
- OMG (oligodendrocyte myelin glycoprotein)
- OR4K5 (olfactory receptor family 4 subfamily K member 5)
- PACC1 (proton activated chloride channel 1)
- PAQR6 (progestin and adipoQ receptor family member 6)
- PCBP4 (poly(rC) binding protein 4)
- PCDHGA1 (protocadherin gamma subfamily A, 1)
- PCDHGA10 (protocadherin gamma subfamily A, 10)
- PCDHGA11 (protocadherin gamma subfamily A, 11)
- PCDHGA12 (protocadherin gamma subfamily A, 12)
- PCDHGA2 (protocadherin gamma subfamily A, 2)
- PCDHGA3 (protocadherin gamma subfamily A, 3)
- PCDHGA4 (protocadherin gamma subfamily A, 4)
- PCDHGA5 (protocadherin gamma subfamily A, 5)
- PCDHGA6 (protocadherin gamma subfamily A, 6)
- PCDHGA7 (protocadherin gamma subfamily A, 7)
- PCDHGA8 (protocadherin gamma subfamily A, 8)
- PCDHGA9 (protocadherin gamma subfamily A, 9)
- PCDHGB1 (protocadherin gamma subfamily B, 1)
- PCDHGB2 (protocadherin gamma subfamily B, 2)
- PCDHGB3 (protocadherin gamma subfamily B, 3)
- PCDHGB4 (protocadherin gamma subfamily B, 4)
- PCDHGB5 (protocadherin gamma subfamily B, 5)
- PCDHGB6 (protocadherin gamma subfamily B, 6)
- PCDHGB7 (protocadherin gamma subfamily B, 7)
- PCDHGC4 (protocadherin gamma subfamily C, 4)
- PCDHGC5 (protocadherin gamma subfamily C, 5)
- PHACTR3 (phosphatase and actin regulator 3)
- PLEKHB1 (pleckstrin homology domain containing B1)
- PLPPR1 (phospholipid phosphatase related 1)
- POLR2F (RNA polymerase II, I and III subunit F)
- PPP2R2B (protein phosphatase 2 regulatory subunit Bbeta)
- PSME3IP1 (proteasome activator subunit 3 interacting protein 1)
- RAB33A (RAB33A, member RAS oncogene family)
- RAP2A (RAP2A, member of RAS oncogene family)
- RASGEF1C (RasGEF domain family member 1C)
- RND2 (Rho family GTPase 2)
- RNF214 (ring finger protein 214)
- SCD5 (stearoyl-CoA desaturase 5)
- SCRG1 (stimulator of chondrogenesis 1)
- SERP2 (stress associated endoplasmic reticulum protein family member 2)
- SHD (Src homology 2 domain containing transforming protein D)
- SHISA4 (shisa family member 4)
- SIRT2 (sirtuin 2)
- SLAIN1 (SLAIN family member 1)
- SMOC1 (SPARC related modular calcium binding 1)
- SOX8 (SRY-box transcription factor 8)
- SYT11 (synaptotagmin 11)
- TMEM132B (transmembrane protein 132B)
- TMPRSS5 (transmembrane serine protease 5)
- TPTE2 (transmembrane phosphoinositide 3-phosphatase and tensin homolog 2)
- TSC22D4 (TSC22 domain family member 4)
- VAX2 (ventral anterior homeobox 2)
- VSTM2B (V-set and transmembrane domain containing 2B)
- ZNF488 (zinc finger protein 488)
- ZNF821 (zinc finger protein 821)
